Gene list: TG(16:0/14:0/16:0)[iso3]
Species: Homo sapiens
Database: Harmonizome dataset HMDB Metabolites of Enzymes
Link: http://www.hmdb.ca/metabolites/HMDB10411
Set type: metabolite
Association: protein-metabolite associations by manual literature curation
Measurement: association by literature curation

Genes (26):
- PNPLA4 (patatin like domain 4, phospholipase and triacylglycerol lipase)
- PNPLA2 (patatin like domain 2, triacylglycerol lipase)
- MTTP (microsomal triglyceride transfer protein)
- PNLIPRP1 (pancreatic lipase related protein 1)
- LPL (lipoprotein lipase)
- CEL (carboxyl ester lipase)
- MOGAT1 (monoacylglycerol O-acyltransferase 1)
- DGAT2 (diacylglycerol O-acyltransferase 2)
- MOGAT2 (monoacylglycerol O-acyltransferase 2)
- PNLIPRP2 (pancreatic lipase related protein 2 (gene/pseudogene))
- LIPG (lipase G, endothelial type)
- LIPC (lipase C, hepatic type)
- PNPLA3 (patatin like domain 3, 1-acylglycerol-3-phosphate O-acyltransferase)
- PLIN4 (perilipin 4)
- P4HB (prolyl 4-hydroxylase subunit beta)
- PLB1 (phospholipase B1)
- PNLIPRP3 (pancreatic lipase related protein 3)
- PNLIP (pancreatic lipase)
- MOGAT3 (monoacylglycerol O-acyltransferase 3)
- MGLL (monoglyceride lipase)
- DGAT1 (diacylglycerol O-acyltransferase 1)
- LIPF (lipase F, gastric type)
- LIPE (lipase E, hormone sensitive type)
- APOC2 (apolipoprotein C2)
- CES1 (carboxylesterase 1)
- GPAT3 (glycerol-3-phosphate acyltransferase 3)
